Set: Pick's disease
Species: Homo sapiens
Database: Enrichr library Jensen DISEASES
Set type: genes associated with a disease
Resource: http://diseases.jensenlab.org/

Genes (13):
- FUS (FUS DNA/RNA binding protein)
- GRN (granulin precursor)
- H1-8 (H1.8 linker histone)
- MAPT (microtubule associated protein tau)
- OSBPL5 (oxysterol binding protein like 5)
- PHF1 (PHD finger protein 1)
- PSEN1 (presenilin 1)
- RD3 (RD3 regulator of GUCY2D)
- SNCA (synuclein alpha)
- TARDBP (TAR DNA binding protein)
- UBB (ubiquitin B)
- WWP2 (WW domain containing E3 ubiquitin protein ligase 2)
- YWHAQ (tyrosine 3-monooxygenase/tryptophan 5-monooxygenase activation protein theta)
